# Beta-2-microglobulin measurement

Organism: Homo sapiens
Source: DisGeNET, all sources
Class: Laboratory Procedure

Score 0.1 to 0.3 (6):
- HLA-A (major histocompatibility complex, class I, A)
- HLA-B (major histocompatibility complex, class I, B)
- HLA-C (major histocompatibility complex, class I, C)
- ATXN2 (ataxin 2)
- SH2B3 (SH2B adaptor protein 3)
- TRIM31 (tripartite motif containing 31)

UMLS: C0201910
